body morphogenesis
Rattus norvegicus, Gene Ontology annotations

The process in which the anatomical structures of the soma are generated and organized.

Identifier: GO:0010171
Parent terms: is a anatomical structure morphogenesis
Child terms with annotated genes: embryonic body morphogenesis (10); post-embryonic body morphogenesis (1); head morphogenesis (47)
Aspect: biological process
Evidence codes: ISO sequence orthology

Genes annotated directly (1):
- Gpc3 (glypican 3): acts upstream of or within, ISO

Further genes annotated to more specific terms (57):
- Scx (scleraxis bHLH transcription factor)
- Schip1 (schwannomin interacting protein 1)
- Zfp281 (zinc finger protein 281)
- Atp6ap2 (ATPase H+ transporting accessory protein 2)
- Grem2 (gremlin 2, DAN family BMP antagonist)
- Tbx1 (T-box transcription factor 1)
- Tcf7l2 (transcription factor 7 like 2)
- Crebbp (CREB binding lysine acetyltransferase)
- Cdon (cell adhesion associated, oncogene regulated)
- Lef1 (lymphoid enhancer binding factor 1)
- Tgfb2 (transforming growth factor, beta 2)
- Ep300 (EP300 lysine acetyltransferase)
- Dlx5 (distal-less homeobox 5)
- Braf (B-Raf proto-oncogene, serine/threonine kinase)
- Twist2 (twist family bHLH transcription factor 2)
- Ssbp3 (single stranded DNA binding protein 3)
- Rab3gap1 (RAB3 GTPase activating protein catalytic subunit 1)
- Tgfb1 (transforming growth factor, beta 1)
- Prickle1 (prickle planar cell polarity protein 1)
- Pdgfra (platelet derived growth factor receptor alpha)
- Msx1 (msh homeobox 1)
- Crispld1 (cysteine-rich secretory protein LCCL domain containing 1)
- Tiparp (TCDD-inducible poly(ADP-ribose) polymerase)
- Mab21l2 (mab-21 like 2)
- Tfap2a (transcription factor AP-2 alpha)
- Zfp950l8 (zinc finger protein 950 like 8)
- Ihh (Indian hedgehog signaling molecule)
- Gnas (GNAS complex locus)
- Nog (noggin)
- Nipbl (NIPBL, cohesin loading factor)
- Ift122 (intraflagellar transport 122)
- Sgpl1 (sphingosine-1-phosphate lyase 1)
- Rras (RAS related)
- Pax9 (paired box 9)
- Vps13b (vacuolar protein sorting 13 homolog B)
- Ski (Ski proto-oncogene)
- Ofd1 (Ofd1 centriole and centriolar satellite protein)
- Csrnp1 (cysteine and serine rich nuclear protein 1)
- Ankrd11 (ankyrin repeat domain 11)
- Mmp2 (matrix metallopeptidase 2)
- Crispld2 (cysteine-rich secretory protein LCCL domain containing 2)
- Asph (aspartate-beta-hydroxylase)
- Flvcr1 (FLVCR choline and heme transporter 1)
- Dkk1 (dickkopf WNT signaling pathway inhibitor 1)
- Arid5b (AT-rich interaction domain 5B)
- Ptpn11 (protein tyrosine phosphatase, non-receptor type 11)
- Fuz (fuzzy planar cell polarity protein)
- Gatad2a (GATA zinc finger domain containing 2A)
- Col1a1 (collagen type I alpha 1 chain)
- Stra6 (signaling receptor and transporter of retinol STRA6)
- Wnt3 (Wnt family member 3)
- Kat6a (lysine acetyltransferase 6A)
- Cdk2ap1 (cyclin-dependent kinase 2 associated protein 1)
- Tgfb3 (transforming growth factor, beta 3)
- Nckap1 (NCK-associated protein 1)
- Plekha1 (pleckstrin homology domain containing A1)
- Lrp6 (LDL receptor related protein 6)
